# CREB5 (cAMP responsive element binding protein 5)

Organism: Homo sapiens
Source: ChEA3 tissue library, ovary
Content: genes co-expressed with the factor in samples of this tissue

Co-expressed genes (300):
CHRM2, ABCB5, ZNF462, SKIDA1, LDB3, SSX5, OR3A5P, CSF2RBP1, IGHVIV-44-1, CAMK4, ZNF652, SPN, CH17-38B12.4, CSMD1, LRRC74B, KRT72, NKD2, PIK3R6, RBM33, GRIA3, USP26, BTF3P4, ALDH7A1P2, DLGAP3, TIRAP,
DSG1, TMEM130, MNT, GGN, ANOS2P, RPL7L1P4, E2F3P2, RNF175, NLRP1, PGM5, PPP5D1P, BAZ2A, GLRA4, LIMD2, RP11-293D9.2, NOS1, FAM170B, CACNA1H, RARRES2P7, GZMM, SLC6A2, CHRNB1, RP5-1120P11.4, KCNJ10, NUS1P1,
TEKTL1, SPATA12, ANK2, PAX4, NANOGP9, BMPER, RP11-404F10.5, HLX, RP11-413E6.2, KRTAP13-1, PF4, ETV4, CCDC32, CLDN20, SLAMF8, TRMT112P4, GRAP2, KXD1, MPEG1, FAM86MP, DACH2, ALAS2, OR4A17P, TBC1D26, PHYKPL,
JAKMIP3, GDF1, ERMARD, PLCB2, LRRC3B, LA16C-60G3.7, CNN2P10, MAX, MMP9, POM121C, KCNC4, PSMD10P3, GOLGA2P10, RP11-382N13.6, CH17-140K24.8, DTHD1, LL22NC03-30E12.11, KCNIP3, CD99P1, CSNK1G1, TRPV3, EMX1, AXIN1, PLA2G2F, TNFRSF4,
ZBTB12BP, BCL11B, SEPTIN3, TCF7, ZNHIT1P1, GDF10, OR9G1, AC006987.4, SLC25A42, SLC22A20P, SENP1, ST18, BNC2, ADAM30, OR8G1, AC007238.1, SLC25A2, PDZD8, SLCO4C1, HBZP1, PPEF1, AC007040.11, OR4S1, ADGRG5, LILRA4,
BGLAP, SHFL, RP11-629O4.1, FAM47A, SEPTIN5, CNKSR1, TBX4, DLK1, FKBP4P8, KIFC1, RP11-638L3.2, RBMX2P3, PPP2R2B, GTF2IP20, OR2B2, SCML4, TRAV20, RP11-536C10.11, TIGIT, CADPS, AF228730.13, KCNK10, IGLV1-51, NLRC3, SYT2,
RP11-512N21.1, ACSBG1, RP11-106M3.2, RSPO1, NLGN3, CMIP, SPDYE2, COL22A1, CCDC169-SOHLH2, LDLRAD4, TLR9, GTF2H2, ABI3BP, TMC8, GSE1, FCRL1, CD22, RASA4B, CPEB3, OR56B3P, CTD-2518G19.1, OR2G2, RUBCNL, IGHV3OR16-13, RP11-12J10.3,
IGHA1, GOLIM4, TNIP3, RP4-785G19.2, AC114755.7, HBG1, TNFRSF21, HEMGN, RP11-29H23.6, RAD17P2, EVI2B, POM121, FBXO39, SLC2A11, CD68, PAQR3, FAM163A, PCDHGB7, MTCO3P43, FAXC, KLHL8, FAM231C, MTND5P15, NFAT5, PTH,
CTC-281F24.5, RNASE12, RP11-16E18.1, GVINP1, ATP1A4, MCF2L2, CATSPER2P1, IL2RA, LCP2, AC073869.2, CLEC17A, NOVA2, DYRK1A, ADIG, TRIM17, FCMR, AC009518.3, EIF2AK3, IGLV10-67, SULT6B1, TP73, OR1C1, GAS2L1P2, COL19A1, HBG2,
CD72, KIF21B, NBL1, EDARADD, ANO9, C14orf132, TMEM127, AKAP17BP, GPR85, HBA2, MBD5, KCNH8, ZFPM2, CR2, GP1BA, PLAG1, ZNF446, TIFAB, TRIM43CP, SLC6A12, RP11-72I8.2, ARHGAP30, MEF2C, PASD1, NHSL2,
PRKCB, CIDEC, IQSEC1, KLHL3, ANKRD44, NBPF14, PCDH15, SLTM, TNFRSF13C, EPB41L1, MAPKAPK5, RRP7BP, DGKB, CLEC6A, AP002414.1, DRP2, ELMO1, MTND4P5, ST8SIA1, H2BP2, H2BP1, NKD1, NLRP11, MED15, TRHR,
SCN1A, MMP8, ABCA13, OR6U2P, BANP, CAPN13, METTL21AP1, ARID3A, RP1-164L12.1, IGKV1OR10-1, CYP2A7P1, NAT16, RMND5B, LYPD4, DYDC1, FERMT3, U82695.5, AGAP2, HLA-H, HNRNPA1P45, RIMS3, RP11-274B18.3, SH2D3C, TNN, MATCAP1
